Organism: Saccharomyces cerevisiae S288C
Source: Gene Ontology annotations
Aspect: molecular function
Evidence codes: IEA electronic annotation

Genes annotated directly (1):
- YPR127W: enables, IEA

GO term: pyridoxine 4-dehydrogenase (NADP+) activity
Catalysis of the reaction: NADP+ + pyridoxine = H+ + NADPH + pyridoxal.
Identifier: GO:0050236
Synonyms: pyridoxine:NADP 4-dehydrogenase activity
Parent terms: is a alcohol dehydrogenase (NADP+) activity
